TEAD4 (TEA domain transcription factor 4)
Homo sapiens, DoRothEA

Confidence scale: A (highest, curated) to E (lowest, predicted from motifs or co-expression)

Confidence C, positive mode of regulation (73):
ABLIM2 ADAMTSL1 ADGRL2 ALK ANXA2 BCAR3 BCR CCN2 CEMIP2 CMIP DAB2IP DENND1A DENND2B DGKB DLGAP1 ETV6 EXT1 FGFR2 FNDC3B FOXO3 GALNT2 GLIS3 GMDS HDAC9 HIVEP3
HSPG2 IL1R1 IQSEC1 ITPR1 KAZN KDM4C KRT18 LITAF MACF1 MAML2 MAP4K4 MID1 MPZL1 MYH9 NEK6 NIBAN2 PDE4B PDGFC PDLIM1 PHLDB2 PHLPP1 PICALM PLCL1 PLXNA2 PRKCH
PTPRJ QTMAN RABGAP1L RAI14 RBPMS RIN3 RIPOR3 RND3 SIK3 SORBS2 SPIDR SPTB STK10 TACC2 TCF4 TGFBI TGM2 TIAM2 TJP2 TLE4 TRIM2 VMP1 ZMYND8
